# progressive familial heart block type IA

Organism: Rattus norvegicus
Source: Rat Genome Database disease ontology annotations
Evidence codes: ISO sequence orthology; ISS sequence or structural similarity

A progressive familial heart block characterized by autosomal dominant inheritance of cardiac bundle branch disorder that may progress to complete heart block that has material basis in mutation in the SCN5A gene on chromosome 3p21.

Genes annotated directly (2):
- Scn5a (sodium voltage-gated channel alpha subunit 5): ISO from ClinVar PMID:10471492; ISO from ClinVar PMID:29806494; ISS from MouseDO | susceptibility, ISO from OMIM
- Trpm4 (transient receptor potential cation channel, subfamily M, member 4): ISO from ClinVar PMID:20562447

Identifier: DOID:0111074
Synonyms: PCCD; PFHB1A; PFHBIA; PROGRESSIVE FAMILIAL HEART BLOCK, TYPE 1A
Parent terms: is a autosomal dominant disease; is a Bundle-Branch Block; is a Progressive Familial Heart Block Type I
